Organism: Saccharomyces cerevisiae S288C
Source: Gene Ontology annotations
Aspect: molecular function
Evidence codes: IDA direct assay

Genes annotated directly (1):
- ORT1 (Ort1p): enables, IDA PMID:9237680

GO term: L-ornithine transmembrane transporter activity
Enables the transfer of L-ornithine from one side of a membrane to the other. L-ornithine is 2,5-diaminopentanoic acid.
Identifier: GO:0000064
Parent terms: is a L-amino acid transmembrane transporter activity
